# single-stranded DNA exodeoxyribonuclease activity (GO:0008297)

Organism: Drosophila melanogaster
Source: FlyEnrichr library GO Molecular Function 2018
Set type: genes annotated to a Gene Ontology molecular function

Genes (9):
tos, mus201, hdm, Gen, PolE1, WRNexo, Snp, CG44249, Fen1
